Organism: Homo sapiens
Source: UniBind robust binding sites (part 3 of 5)
Method: ChIP-seq peaks with a well-placed motif match, within 1000 bases of a transcription start site; from most of the collection's experiments

Genes with a site, most supported first, continued:
DNMBP-AS1, DNMBP, ERLIN1, CHUK, ENSG00000227492, SEC31B, NDUFB8, ENSG00000255339, PAX2, ENSG00000288844, TLX1, TLX1NB, FGF8, KCNIP2, LDB1, PPRC1, FBXL15, C10orf95-AS1, C10orf95, LOC124902567, CNNM2, LOC107984265, ENSG00000213277, NT5C2, INA,
NEURL1, AL121929.1, AL121929.3, MIR936, GSTO2, MIR4482, ENSG00000228261, CFAP58, CFAP58-DT, SORCS3, SORCS1, MXI1, SMC3, RBM20, ENSG00000289954, SHOC2, BBIP1, ADRB1, ENSG00000230165, AC005383.1, ABLIM1, TRUB1, MIR3663, MIR3663HG, RAB11FIP2,
CASC2, LINC02944, EIF3A, ENSG00000289126, DENND10, SFXN4, MIR4681, TIAL1, INPP5F, ENSG00000227307, FGFR2, AC063960.1, TACC2, BTBD16, ARMS2, HTRA1, ENSG00000285955, GPR26, CPXM2, CHST15, OAT, AL445237.1, FAM53B, EDRF1, EDRF1-DT,
AL158835.2, FANK1, MKI67, C10orf143, TCERG1L, ENSG00000279982, JAKMIP3, PWWP2B, ENSG00000226900, NKX6-2, CFAP46, ENSG00000224758, AL592071.1, ADAM8, TUBGCP2, ZNF511, ZNF511-PRAP1, PRAP1, PAOX, ENSG00000254536, IFITM2, ENSG00000288681, PKP3, RN7SL838P, ANO9,
LOC124906938, RASSF7, LMNTD2, MIR210, MIR210HG, EPS8L2, ENSG00000279672, CEND1, SLC25A22, PIDD1, AP006621.1, CD151, POLR2L, CHID1, ENSG00000287935, MOB2, AC068580.5, ENSG00000230834, SYT8, LSP1, TNNT3, MIR483, AC132217.2, ASCL2, CD81,
TSSC4, AC124057.1, KCNQ1OT1, KCNQ1DN, ENSG00000236710, ZNF195, FAM86GP, LOC101927708, ENSG00000284639, ART1, RNU7-50P, PGAP2, STIM1, TRIM34, FHIP1B, CNGA4, LOC101927825, APBB1, TRIM3, ARFIP2, TIMM10B, ENSG00000283977, RRP8, ILK, TPP1,
AC091564.6, ENSG00000255390, AC107884.2, CYB5R2, COX6CP5, RIC3, RIC3-DT, LMO1, TRIM66, RPL27A, SNORA3A, DENND2B, ENSG00000255159, C11orf16, TMEM9B, ENSG00000254860, WEE1, LINC02709, AMPD3, EIF4G2, ZBED5, ZBED5-AS1, ENSG00000289919, USP47, DKK3,
AC124276.1, AC009806.1, AC013549.3, AC013549.4, ENSG00000254670, ENSG00000290083, BMAL1, CYP2R1, CALCB, INSC, NCR3LG1, AC124798.2, LINC02729, SERGEF, SAA3P, HPS5, GTF2H1, MIR3159, LDHA, LDHAL6A, TMEM86A, IGSF22, PTPN5, E2F8, ENSG00000255270,
NAV2, ENSG00000270607, ENSG00000254894, FANCF, LUZP2, MUC15, BBOX1, LGR4, LGR4-AS1, BDNF, ELP4, IMMP1L, ENSG00000281880, ENSG00000285283, EIF3M, HIPK3, KIAA1549L, CD59, AC113192.1, CAPRIN1, LOC101929918, ABTB2, CAT, EHF, SLC1A2,
SLC1A2-AS2, PAMR1, FJX1, AC090692.3, AC090692.1, LDLRAD3, COMMD9, TTC17, AC087276.2, PRDM11, LINC02716, FREY1, AC068385.1, PEX16, ENSG00000289990, DGKZ, MDK, AMBRA1, CKAP5, LRP4-AS1, PACSIN3, MADD, MIR4487, SLC39A13, SLC39A13-AS1,
CELF1, PTPMT1, KBTBD4, NDUFS3, AGBL2, PTPRJ, ENSG00000254879, CNOT12, SLC43A3, RN7SKP259, RTN4RL2, AP002893.1, SLC43A1, TIMM10, MIR130A, YPEL4, MED19, TMX2, TMX2-CTNND1, LPXN, ZFP91, ENSG00000255073, FAM111B, ENSG00000289635, FAM111A,
FAM111A-DT, LOC100422399, MIR3162, AP000640.1, STX3, LINC00301, CCDC86, AP000777.2, TMEM109, TMEM109-DT, ENSG00000256196, VPS37C, LOC105369329, SYT7, LOC101927495, RPLP0P2, DAGLA, MYRF-AS1, FADS1, MIR1908, RNU6-1243P, BEST1, LINC02733, INCENP, AP002793.1,
SCGB1D4, AHNAK, AP001363.1, LRRN4CL, NXF1, WDR74, RNU2-2, ATL3, ENSG00000271100, SPINDOC, ENSG00000288852, FERMT3, DNAJC4, VEGFB, AP001453.1, BAD, GPR137, CATSPERZ, TRMT112, CCDC88B, LOC102723878, MIR7155, ENSG00000289058, MAP4K2, CDC42BPG,
MIR194-2HG, MIR6749, ATG2A, GPHA2, MAJIN, SNX15, ENSG00000270775, SAC3D1, VPS51, MRPL49, FAU, SYVN1, CAPN1, CAPN1-AS1, SLC25A45, NEAT1, ENSG00000277599, ENSG00000278050, MIR612, ENSG00000275948, ENSG00000289259, ENSG00000289883, ENSG00000290061, MALAT1, AP000769.2,
MASCRNA, TALAM1, SNRPGP19, LTBP3, ENSG00000279093, ZNRD2, ENSG00000260233, FAM89B, ENSG00000290026, EHBP1L1, ENSG00000289339, PCNX3, SIPA1, MIR4690, MIR4489, RELA, RELA-DT, OVOL1, AP001266.1, CTSW, FIBP, DRAP1, C11orf68, LOC100420020, CST6,
PACS1, KLC2, ENSG00000254855, RAB1B, ENSG00000254762, AP001107.6, RIN1, BRD9P1, NPAS4, ZDHHC24, ACTN3, CCS, CCDC87, RBM4B, RCE1, LRFN4, C11orf86, MIR6860, RHOD, AP001885.3, AP001885.2, RAD9A, RNU6-1238P, CARNS1, ENSG00000231793,
ALDH3B2, ALDH3B1, GLTC1, TCIRG1, MIR6753, AP002807.1, NDUFA3P2, GAL, TESMIN, CPT1A, IGHMBP2, MRPL21, AP003071.1, MYEOV, FGF4, ANO1, SHANK2, NADSYN1, KRTAP5-14P, NUMA1, LRRC51, LRTOMT, INPPL1, ENSG00000276109, LINC01537,
ARAP1, STARD10, MIR4692, ATG16L2, FCHSD2, P2RY6, ENSG00000256448, C2CD3, LIPT2, LIPT2-AS1, CHRDL2, SPCS2, XRRA1, ENSG00000255136, TPBGL, SNORD15B, THAP12, GVQW3, AP003119.1, ACER3, CAPN5, OMP, GDPD4, AP002812.2, INTS4,
KCTD14, NDUFC2, NDUFC2-KCTD14, USP35, KCTD21, LINC02728, TENM4-AS1, MIR708, PCF11, SYTL2, PICALM, RNU6-560P, ENSG00000255471, FZD4, CTSC, LOC101929174, ENSG00000249489, ENSG00000261645, FAT3, ENSG00000249255, SMCO4, RN7SL223P, CEP295, SCARNA9, ENSG00000273885,
ENSG00000275146, ENSG00000279696, TAF1D, BKGD, ENSG00000284057, MED17, PANX1, ENSG00000270689, CCDC82, TRPC6, KIAA1191P2, CFAP300, MMP1, DCUN1D5, PDGFD, AP002433.1, AP003027.1, RDX, FDX1, AP003973.4, POU2AF3, POU2AF1, BTG4, HOATZ, MIR34C,
SIK2, PPP2R1B, CRYAB, C11orf52, IL18, PTS, ENSG00000252870, ENSG00000279771, APOA5, AP006216.3, ENSG00000235910, SIDT2, BACE1, AP000757.2, FXYD6-AS1, TMPRSS13, TMPRSS4, SCN2B, MPZL2, ENSG00000280032, KMT2A, ARCN1, BCL9L, MIR4492, CENATAC,
ENSG00000255121, SLC37A4, HYOU1-AS1, HYOU1, VPS11, LOC124902769, ENSG00000289124, HINFP, ABCG4, DRC12, CBL, LOC124900316, USP2, USP2-AS1, ENSG00000289553, AP001360.1, TRIM29, SC5D, MIR125B1, MIR100HG, CRTAM, BSX, HSPA8, AP000926.2, SCN3B,
ESAM-AS1, ESAM, MSANTD2, MSANTD2-AS1, ROBO3, STT3A, CHEK1, ENSG00000288907, HYLS1, AP000842.1, CDON, FOXRED1, SRPRA, TIRAP, TIRAP-AS1, DCPS, ST3GAL4, KIRREL3-AS3, ENSG00000288975, KCNJ5-AS1, TP53AIP1, LINC01395, PRDM10, PRDM10-DT, APLP2,
ZBTB44-DT, LINC02873, SNX19, B4GALNT3, RAD52, ERC1, FBXL14, MIR3649, ENSG00000246627, LOC124902860, TEAD4, AC005912.2, ENSG00000227081, AC005865.2, ENSG00000291189, ENSG00000236908, CCND2, ENSG00000285901, ANO2, TAPBPL, CD27-AS1, ENSG00000276718, GAPDH, ENSG00000269968, SCARNA11,
PIANP, AC125494.2, GNB3, TPI1, PTPN6, MIR200CHG, MIR141, MIR200C, U47924.1, ENSG00000257078, C1RL, C1RL-AS1, PEX5, AC018653.1, SLC2A3, FOXJ2, NECAP1, ENSG00000279865, LINC00937, ENSG00000284673, AC092490.2, RIMKLB, LINC00612, A2M-AS1, ENSG00000214826,
SLC25A39P2, YBX3, ETV6, LRP6, MANSC1, ENSG00000290048, DUSP16, CREBL2, AC008115.1, DDX47, GPRC5A, HEBP1, HTR7P1, AC023790.2, GRIN2B, H2AJ, ENSG00000289909, RERG, LMO3, ZKSCAN7P1, PLEKHA5, ENSG00000271462, AEBP2, ST8SIA1, C2CD5,
ENSG00000250166, ETNK1, ETNK1-DT, LINC02955, IRAG2, KRAS, RASSF8, RASSF8-AS1, ENSG00000256640, ITPR2, KLHL42, MANSC4, AC009511.2, FAR2, OVCH1, DDX11, DDX11-AS1, ETFBKMT, AC084824.3, AC084824.4, YARS2, LINC02963, CPNE8, ENSG00000257718, LINC02406,
PUS7L, IRAK4, TMEM117, NELL2, SCAF11, ENSG00000289046, SLC38A4-AS1, RAPGEF3, AC004466.1, AC121338.1, VDR, AC121338.2, COL2A1, ENSG00000269514, ZNF641, AC090115.1, DDX23, DDN-AS1, ENSG00000288710, RHEBL1, TUBA1B, ENSG00000258017, AC125611.3, PRPH, TROAP,
PRPF40B, AQP5, AQP5-AS1, AQP6, SMARCD1, GPD1, COX14, AC074032.1, MIR1293, RNU6-238P, HIGD1C, SLC11A2, POU6F1, DAZAP2, CELA1, SLC4A8, GALNT6, SLC4A8-AS1, AC068987.2, SMIM41, ENSG00000257137, LINC00592, ENSG00000285102, ENSG00000257830, KRT85,
AC055736.1, KRT75, KRT5, SPRYD3, SLC61A1, SP1, AMHR2, ENSG00000273658, PCBP2-OT1, MAP3K12, ATF7, ATF7-NPFF, ATP5MC2, CALCOCO1, HOXC10, ENSG00000251151, ENSG00000273049, HOXC4, ENSG00000273046, SCAT2, CBX5, HNRNPA1, ENSG00000289154, NFE2, AC079313.2,
ZNF385A, ITGA5, PSMB3P1, TMT1B, RDH5, ENSG00000257390, DNAJC14, TMEM198B, PYM1, DGKA, RAB5B, SUOX, PA2G4, ESYT1, AC034102.6, MYL6B, SMARCC2, RNF41, NABP2, COQ10A, PAN2, IL23A, STAT2, GLS2, ENSG00000285528,
BAZ2A, RN7SL809P, PTGES3, ENSG00000273536, NEMP1, STAT6, MIR1228, R3HDM2, R3HDM2-DT, INHBE, ARHGAP9, MARS1, DCTN2, KIF5A, PIP4K2C, SLC26A10P, OS9, AGAP2, CYP27B1, TSFM, AVIL, MIR26A2, ENSG00000257953, LINC03235, LOC101927608,
SLC16A7, MON2, AVPR1A, ENSG00000279444, ENSG00000243024, LOC100420899, TBK1, AC025262.4, RNU6-166P, MSRB3, LINC02454, HMGA2, ENSG00000256083, LLPH, LLPH-DT, CAND1, CPM, CPSF6, FRS2, CCT2, LRRC10, BEST3, ENSG00000257302, LGR5, TSPAN8,
CAPS2, LOC124900321, ENSG00000257839, BBS10, CSRP2, AC124784.1, E2F7, PPP1R12A, MYF6, METTL25, CCDC59, SLC6A15, LRRIQ1, TSPAN19, LOC101059974, LOC105369887, RNU7-120P, ENSG00000257820, DUSP6, AC024909.1, BTG1, ENSG00000245904, PLEKHG7, ENSG00000256393, LOC124900325,
CRADD, MIR5700, LINC02410, SNRPF, SNRPF-DT, AMDHD1, CCDC38, ENSG00000257169, AC007513.1, IKBIP, RN7SL176P, SCYL2, DEPDC4, ANO4, AC138360.1, ENSG00000258033, ARL1, AC010205.1, ENSG00000258230, RPL9P24, STAB2, NT5DC3, ENSG00000257327, TXNRD1, NOPCHAP1,
C12orf75, AC011595.2, ENSG00000277715, TCP11L2, ENSG00000257119, CRY1, AC078929.1, ABTB3, ENSG00000257221, SELPLG, MIR4496, CORO1C, MIR619, DAO, USP30, ENSG00000256262, ALKBH2, FAM222A-AS1, TRPV4, ENSG00000286220, ENSG00000290863, ATP2A2, ENSG00000289311, VPS29, RAD9B,
ENSG00000278993, RN7SL387P, PPP1CC, ENSG00000279925, VHRT, PHETA1, LINC02356, ENSG00000238168, ATXN2, ATXN2-AS, NAA25, TRAFD1, MIR6861, ENSG00000201428, RPH3A, OAS1, OAS3, RASAL1, MIR7106, RITA1, DRC10, SLC8B1, PLBD2, SDSL, AC078880.2,
SPRING1, RNFT2, ENSG00000290033, HRK, NOS1, RFC5, VSIG10, PEBP1, TAOK3, SUDS3, LOC124903031, HSPB8, MIR1178, RAB35, RAB35-AS1, GCN1, RPLP0, PXN-AS1, AC004263.1, PXN, RNU4-2, RNU4-1, MSI1, ENSG00000239881, AC003982.1,
COX6A1, ENSG00000111780, RNF10, LOC128071547, CABP1-DT, ACADS, AC069234.1, ENSG00000231313, C12orf43, ANAPC5, RNF34, MIR7107, ORAI1, ENSG00000286586, RHOF, AC084018.1, PSMD9, ENSG00000256950, AC069503.4, CFAP251, MLXIP, B3GNT4, DIABLO, LOC128125816, RPL21P1,
ZCCHC8, AC127002.2, HIP1R, AC027290.1, ENSG00000280138, ARL6IP4, PITPNM2, ENSG00000280120, KMT5A, AC145423.3, TMED2, ENSG00000247373, ENSG00000280300, DNAH10, ZNF664, ENSG00000274874, ENSG00000178882, MIR6880, ENSG00000280354, ENSG00000279334, ENSG00000278973, ENSG00000280444, ENSG00000279087, LOC124903045, RNU6-927P,
UBC, THRIL, ENSG00000255595, ENSG00000286386, LINC00943, LINC02372, LOC105370061, AC079949.1, AC079949.5, AC068787.4, AC025160.1, TMEM132D, AC135388.1, AC026336.3, RNA5SP378, RNU6-1017P, MMP17, AC131009.3, EP400, NOC4L, DDX51, AC138466.3, GALNT9, ENSG00000279700, MIR6763,
LRCOL1, PXMP2, POLE, ENSG00000256632, GOLGA3, ZNF84, ZNF84-DT, TPTE2-AS1, MPHOSPH8, ENSG00000279065, MIR4499, IFT88, LOC105370103, SAP18, LOC124900339, SKA3, MRPL57, ENSG00000289217, SACS, MTCO3P2, LOC105370115, MIR2276, C1QTNF9, LOC101927375, PSPC1P2,
LSP1P1, ENSG00000276958, ATP8A2, SHISA2, LINC00415, RBBP8P2, RPL21, ENSG00000234772, ENSG00000275294, GSX1, PAN3, ENSG00000261485, FLT1, ENSG00000279393, MTUS2, UBL3, ENSG00000122043, LINC00365, KATNAL1, ENSG00000289302, ENSG00000225039, B3GLCT, FRY, PDS5B, DCLK1,
SPART-AS1, SPART, CCNA1, SMAD9, ENSG00000225221, ENSG00000215483, FOXO1, ENSG00000211491, SUGT1P3, ENSG00000288600, LOC105370174, RPS28P8, SMIM2-AS1, ENSG00000139656, ENSG00000230731, ENSG00000277831, TSC22D1-AS1, NUFIP1, GPALPP1, GTF2F2, ENSG00000270381, SNORA31B, TPT1, ENSG00000170919, RUBCNL,
LINC01198, LRCH1, SUCLA2, SUCLA2-AS1, PHF11, SPRYD7, ENSG00000186047, FAM124A, RN7SL413P, ATP7B, ALG11, THSD1, CKAP2, CKAP2-DT, ENSG00000237092, PCDH17, ENSG00000288765, DIAPH3, DIAPH3-AS1, KLF12, AL353660.1, RNY1P5, LMO7-AS1, LOC780529, POU4F1,
RBM26-AS1, AL158064.1, SPRY2, ENSG00000283130, ENSG00000292285, ENSG00000224394, GPR180, SOX21, SOX21-AS1, ENSG00000234267, ENSG00000275919, DOCK9, ENSG00000260992, ENSG00000218502, TM9SF2, ENSG00000203441, CLYBL, ENSG00000287330, ERCC5, DAOA, AL138689.1, NALF1, ABHD13, AL162497.1, COL4A2-AS2,
COL4A2-AS1, NAXD-AS1, ING1, PRECSIT, AL353704.1, F7, F10-AS2, PROZ, ADPRHL1, ATP4B, ENSG00000233695, RASA3, CFAP97D2, CDC16, ENSG00000226158, TTC5, AL356019.1, KLHL33, OSGEP, APEX1, METTL17, NDRG2, ZNF219, TMEM253, HNRNPC,
RN7SL650P, CHD8, TRAV26-1, TRAV28, TRAV33, TRAJ47, TRAJ46, TRAJ45, TRAC, ENSG00000259003, ENSG00000259054, ABHD4, AC243965.2, OR6E1P, SLC7A7, AJUBA, PSMB5, CDH24, LOC105370705, CEBPE, SLC7A8, ENSG00000240131, SLC22A17, THTPA, AP1G2,
JPH4, CPNE6, DCAF11, NRL, EMC9, IRF9, IPO4, AL136295.17, GMPR2, TINF2, ENSG00000289979, TGM1, RIPK3, SDR39U1, ENSG00000258744, NOVA1, ENSG00000258648, ENSG00000258886, AP4S1, HECTD1, HEATR5A, HEATR5A-DT, DTD2, ENSG00000203546, ENSG00000258474,
ENSG00000289111, NPAS3, EGLN3, SPTSSA, RALGAPA1, LINC00609, NKX2-1, ENSG00000257520, NKX2-8, PAX9, SLC25A21, SLC25A21-AS1, SEC23A, SEC23A-AS1, PNN, PNN-AS1, MIA2, MIA2-AS1, ENSG00000258636, ENSG00000289436, DORIP1, ENSG00000258633, KLHL28, TOGARAM1, PRPF39,
PRPF39-DT, FKBP3, AL139099.2, ENSG00000282885, MIR6076, ENSG00000214900, RN7SKP193, SOS2, AL133485.3, ENSG00000258893, GNG2, RTRAF, PTGDR, TXNDC16, GPR137C, STYX, AL139317.3, GNPNAT1, GNPNAT1-DT, LINC02331, GMFB, MAPK1IP1L, FBXO34, FBXO34-AS1, PELI2,
AL138995.1, AP5M1, EXOC5, SLC35F4, ARMH4, PSMA3, ARID4A, PSMA3-AS1, ENSG00000258658, TOMM20L, GPR135, RTN1, AL049874.3, MNAT1, ENSG00000258989, SNAPC1, SYT16, KCNH5, PPP2R5E, ENSG00000261242, SGPP1, SYNE2, AL161756.1, PLEKHG3, GPX2,
ENSG00000276116, RPL21P8, ENSG00000289208, GARIN2, PALS1, PIGH, VTI1B, ZFYVE26, AL133313.1, ENSG00000270975, ACTN1-DT, ENSG00000258957, AL133445.2, SRSF5, SMOC1, ENSG00000274397, TTC9, TTC9-DT, ENSG00000259115, ENSG00000269945, RN7SL683P, LOC124903342, DCAF4, PSEN1, ENSG00000259109,
PAPLN, ENSG00000258376, AC005280.2, ENSG00000285006, RIOX1, ACOT6, SYNDIG1L, NPC2, ISCA2, LTBP2, DLST, EIF2B2, ACYP1, ZC2HC1C, NEK9, AL049780.2, AF111167.1, ENSG00000258740, FLVCR2, TTLL5, ERG28, ESRRB, VASH1, ENSG00000258569, ANGEL1,
RPL22P2, AF111169.2, LINC01629, IRF2BPL, AC007686.3, LINC02288, ENSG00000258552, AHSA1, ISM2, SPTLC2, ALKBH1, SLIRP, ADCK1, NRXN3, ENSG00000284959, ENSG00000242163, ENSG00000258675, SPATA7, PTPN21, AL162171.1, ENSG00000258752, KCNK13, CALM1, TTC7B, GPR68,
AL135818.3, FBLN5, ATXN3, LYSET, MOAP1, ENSG00000259066, AL356017.1, LINC02292, GLRX5, SNHG10, TUNAR, AL355102.1, AL355102.5, LOC105370645, AL162151.1, ENSG00000235785, CCNK, SETD3, EML1, AL157871.5, ENSG00000258666, BEGAIN, LINC00523, DLK1, MEG3,
MIR770, ENSG00000225746, RTL1, SNORD114-20, SNORD114-21, SNORD114-29, MIR496, MIR154, MIR369, MIR410, MIR656, ENSG00000258404, LINC00239, AL118558.3, ENSG00000289482, DYNC1H1, MOK, ZNF839, CINP, TECPR2, RNU6-244P, ANKRD9, MIR4309, RN7SL546P, TRAF3,
ENSG00000289207, EXOC3L4, GCSHP2, SNORA28, CKB, RNU7-160P, MIR203A, MIR203B, KIF26A, LINC02280, AL583722.4, INF2, ADSS1, SIVA1, ENSG00000279140, AHNAK2, CDCA4, GPR132, MIR6765, JAG2, RPS20P33, MTA1, MTA1-DT, CRIP1, TEDC1,
TMEM121, LOC283683, ENSG00000277755, TUBGCP5, UBE3A, ATP10A, AC090696.1, APBA2, NSMCE3, ENTREP2, LCIIAR, TJP1, AC022613.2, AC111152.2, ENSG00000260174, LINC02352, OTUD7A, SCG5, AC123768.5, GREM1, GREM1-AS1, RYR3, RYR3-DT, EMC7, PGBD4,
GJD2, GJD2-DT, TUBAP11, ENSG00000259280, MEIS2, ENSG00000259580, EIF2AK4, ENSG00000259389, SRP14, SRP14-DT, BUB1B, AC020658.3, ENSG00000137843, ENSG00000279537, PLCB2, RPLP0P10, PHGR1, KNSTRN, CCDC32, RAD51-AS1, RMDN3, SUMO2P15, GCHFR, C15orf62, CHAC1,
LOC105376713, AC020661.4, INO80, OIP5-AS1, ENSG00000270702, PLA2G4B, RNA5SP393, MIR4310, LOC105370792, SPTBN5, EHD4, PLA2G4E-AS1, PLA2G4F, HAUS2, LRRC57, ENSG00000285942, CDAN1, FDPSP4, RNU6-554P, ELL3, ENSG00000262560, HYPK, SPG11, TRIM69, SORD,
AC051619.6, SHF, AC051619.7, ENSG00000235390, AFG2B, COXFA4L3, ENSG00000259354, DPPA5P2, AC068722.2, LOC124900354, ENSG00000287439, CEP152, ENSG00000259700, GALK2, MIR4716, AC022087.1, MIR4712, TIPE3, SCG3, ENSG00000259632, MAPK6, LEO1, RPS13P8, BCL2L10, GNB5,
ENSG00000259577, ONECUT1, LOC101928499, DNAAF4, DNAAF4-CCPG1, PYGO1, ENSG00000285805, RN7SL568P, AC068726.1, TEX9, GCOM1, MYZAP, MTCYBP23, LIPC, AC084781.1, ENSG00000278513, SLTM, MIR2116, LDHAL6B, MYO1E, BNIP2, ICE2, RORA-AS1, MIR6085, TLN2-AS2,
TPM1, ENSG00000259498, USP3-AS1, DAPK2, PCLAF, ENSG00000259316, ENSG00000243403, AC103691.2, SPG21, RAB11A, DIS3L, DIS3L-AS1, SNAPC5, MIR4512, SMAD3, C15orf61, IQCH-AS1, SKOR1, PIAS1, CALML4, CLN6, ENSG00000259265, PAQR5, PAQR5-DT, LINC02205,
LARP6, THAP10, THSD4, CT62, NR2E3, CELF6, ARIH1, ENSG00000261423, TBC1D21, ENSG00000260624, LOXL1, LOXL1-AS1, STOML1, PML, ISLR, STRA6, CCDC33, CCDC33-AS1, AC090826.2, ENSG00000277718, CSK, MIR4513, ULK3, COX5A, PPCDC,
NEIL1, ENSG00000275645, MAN2C1, ENSG00000260274, ENSG00000259931, PTPN9, SNUPN, ENSG00000260235, IMP3, AC105020.6, CSPG4, LOC101929408, UBE2Q2, PSTPIP1, PEAK1, LINGO1-AS1, LINGO1-AS2, AC104758.2, CIB2, DNAJA4, PSMA4, CHRNA3, ENSG00000259555, ARNT2, ARNT2-DT,
ENSG00000270919, MIR5572, RNU6-380P, CEMIP, AC103858.2, ENSG00000279758, SNHG21, AC105339.6, AC022558.1, AC024270.2, BTBD1, MIR4515, ZSCAN2, AC048382.1, ENSG00000254779, LOC105370947, ENSG00000291159, ALPK3, AC021739.5, KLHL25, DET1, ENSG00000173867, AEN, HAPLN3, MFGE8,
ENSG00000260275, ABHD2, AC013565.3, FANCI, MIR6766, POLG, POLG-DT, ENSG00000279708, MIR9-3HG, AC133637.2, RHCG, PLIN1, WDR93, PEX11A, ANPEP, ARPIN, ARPIN-AP3S2, ZNF710-AS1, U7, SEMA4B, TTLL13, ENSG00000261147, NGRN, ZNF774, AC018946.1,
LINC01585, BLM, CRTC3-AS1, RCCD1, ENSG00000258384, SLCO3A1, ENSG00000258754, ENSG00000258785, MCTP2, AC012409.4, LOC124903587, AC022523.1, LOC100421087, TTC23, SPATA41, ENSG00000259430, ENSG00000259579, AC015712.1, GCAWKR, ALDH1A3-AS1, AC090907.1, SELENOS, LINC02348, RN7SL209P, POLR3K,
SNRNP25, HBQ1, ENSG00000286901, RGS11, AXIN1, MRPL28, RAB11FIP3, AL023881.1, MIR5587, ENSG00000261691, PIGQ, NHLRC4, WFIKKN1, WDR90, ENSG00000228201, RHBDL1, ENSG00000279441, JMJD8, FBXL16, ENSG00000279255, Z97653.1, METRN, CCDC78, CIAO3, MSLN,
MSLNL, RPUSD1, CHTF18, GNG13, AL023882.1, SOX8, CEROX1, SSTR5, SSTR5-AS1, ENSG00000260702, CACNA1H, TPSAB1, AC120498.2, ENSG00000260991, UBE2I-AS1, AL031714.1, BAIAP3, TSR3, GNPTG, UQCC4, PERCC1, ENSG00000279930, TMEM204, ENSG00000280062, IFT140,
CRAMP1, AL031717.1, IGFALS, HS3ST6, TBL3, ENSG00000277602, GFER, SYNGR3, AC005606.2, NHERF2, MIR1225, PKD1-AS1, AC009065.5, RAB26, SNORD60, ENSG00000281010, TRAF7, SNHG19, MLST8, PGP, E4F1, DNASE1L2, AC009065.1, ECI1, MIR6767,
TEDC2-AS1, ENSG00000260272, ENSG00000279520, CEMP1, ENSG00000279162, PRSS27, SRRM2-AS1, ZG16B, PRSS22, AC003965.2, FLYWCH1-AS1, KREMEN2, AC004233.1, CLDN9, CLDN6, TNFRSF12A, MMP25, IL32, ZNF213, ZNF213-AS1, AC108134.2, ZNF200, ZNF263, ZNF75A, ZNF174,
ZSCAN32, RPL18P12, IFT38, SLX4, DNASE1, AC005736.2, ADCY9, ENSG00000288935, GLIS2, CORO7-PAM16, CORO7, CDIP1, UBALD1, NUDT16L1, ENSG00000266994, ZNF500, SMIM22, SEC14L5, ALG1, NAGPA, RBFOX1, ENSG00000287340, TMEM114, AC087190.2, ATF7IP2,
AC027277.2, CLEC16A, AC007220.1, TNP2, PRM2, TXNDC11, ENSG00000262420, ZC3H7A, TNFRSF17, ENSG00000260488, AC010333.3, SHISA9, ERCC4, LINC02130, PDXDC1, MYH11, NOMO3, XYLT1, ARL6IP1, ENSG00000260342, TMC7, RNU6-1340P, ENSG00000261759, SYT17, CCP110,
VPS35L, IQCK, ENSG00000258186, PDZD9, ENSG00000280400, USP31, UBFD1, EARS2, LINC01567, TNRC6A, SLC5A11, LINC02175, LCMT1, LCMT1-AS1, HS3ST4, IL4R, AC106739.1, CLN3, ENSG00000261832, NUPR1, ENSG00000288656, ENSG00000289755, ENSG00000289756, PAWRP2, AC133550.2,
TUFM, NFATC2IP, NFATC2IP-AS1, MIR4517, AC109460.1, LAT, ZG16, MAZ, AC009133.4, MVP, ASPHD1, TMEM219, TAOK2, HIRIP3, INO80E, ALDOA, AC093512.1, TBX6, GDPD3, ENSG00000258130, ENSG00000278887, SGF29P2, ENSG00000290693, TBC1D10B, SEPTIN1,
DCTPP1, ITGAL, AC116348.3, ZNF768, ENSG00000278922, ZNF764, FBRS, ENSG00000260899, TMEM265, ENSG00000260082, AC106886.3, BCL7C, MIR762, CTF1, CTF2P, FBXL19, FBXL19-AS1, ORAI3, HSD3B7, KAT8, AC135050.5, PRSS8, PRSS36, TRIM72, PYDC1,
COX6A2, AC026471.5, ZNF843, ARMC5, AC026471.3, AC074050.2, CLUHP3, AC074050.3, KRABD5, VPS35, ORC6, ENSG00000259821, LINC02133, ENSG00000260450, AC096996.3, ABCC11, LONP2, AC026470.3, AC026470.2, AC023813.3, CBLN1, SYNAGE, HEATR3, ENSG00000259843, AC007610.2,
NKD1, CYLD, CYLD-AS1, MIR3181, LOC102723323, CHD9NB, MPHOSPH10P1, ENSG00000261804, AC007907.1, IRX6, MMP2, LPCAT2, CAPNS2, SLC6A2, OGFOD1, NUDT21, MT4, MT2A, MT1JP, MT1A, ENSG00000205361, ENSG00000291095, HERPUD1, AC012181.2, NLRC5,
PLLP, CX3CL1, CCDC102A, ADGRG5, ADGRG1, KIFC3, LOC388282, CNGB1, AC009107.1, CSNK2A2, RNU6-1110P, AC009118.1, SETD6, ENSG00000289004, CNOT1, RNA5SP428, CDH5, BEAN1-AS1, ENSG00000260851, TK2, AC010542.4, CKLF, CKLF-CMTM1, CMTM2, CMTM3,
CMTM4, DYNC1LI2, DYNC1LI2-DT, TERB1, CDH16, RRAD, CES3, CBFB, NOL3, MATCAP1, E2F4, ELMO3, ENSG00000280163, LRRC36, KCTD19, HSD11B2, AC009061.1, AGRP, AC027682.3, AC027682.2, ENSG00000280214, GFOD2, ENSG00000262141, NRN1L, CTRL,
ENSG00000261884, LCAT, SLC12A4, ENSG00000289991, DPEP2NB, DUS2, DDX28, LOC124900379, MIR6773, AC020978.4, PLA2G15, AC126773.3, AC126773.6, ENSG00000260860, ENSG00000261395, CDH1, RNA5SP429, CYB5B, EXOSC6, DDX19A, DDX19A-DT, AC012184.1, IL34, MTSS2, ENSG00000260156,
VAC14-AS1, ENSG00000279122, CALB2, ENSG00000262008, ZNF23, ENSG00000247324, ZNF19, AP1G1, ATXN1L, IST1, ZFHX3-AS1, LINC01572, CTRB2, LOC100506281, ENSG00000280152, BCAR1, TMEM170A, ENSG00000261717, CHST6, ENSG00000287194, KARS1, ENSG00000166848, MON1B, ADAMTS18, AC025284.1,
WWOX, ENSG00000260706, ENSG00000259867, LINC01227, GCSH, ENSG00000260643, ENSG00000284512, BCO1, MIR4720, CMIP, MIR7854, ENSG00000279294, ENSG00000279681, AC099524.1, ENSG00000197943, SDR42E1, MPHOSPH6, ENSG00000261029, LOC101928417, MLYCD, SLC38A8, MBTPS1, ENSG00000260018, ENSG00000260410, TAF1C,
ADAD2-AS1, ATP2C2-AS1, COTL1, ZDHHC7, AC092275.1, MIR5093, RN7SL381P, CLMB, ENSG00000280419, ZCCHC14, AC010536.2, ENSG00000260498, AC126696.1, ENSG00000260443, BANP, AC134312.3, AC134312.4, ZNF469, ZC3H18, ENSG00000289151, IL17C, MVD, SNAI3-AS1, AC138028.3, AC138028.6,
ENSG00000224888, PIEZO1-AS1, CDT1, PABPN1L, ENSG00000256982, ACSF3, AC135782.3, LINC00304, CDH15, ANKRD11-AS3, ANKRD11, ANKRD11-AS2, AC092120.1, ENSG00000287351, RNU6-430P, CMPK1P2, ANKRD11-DT, RPL13, ENSG00000200084, DPEP1, SPATA33, CDK10, VPS9D1-AS1, FANCA, TCF25,
URAHP, LOC101927727, ENSG00000263017, TIMM22, MYO1C, SLC43A2, RILP, TLCD2, RPA1, SMYD4, AC099684.3, RTN4RL1, DPH1, AC090617.3, ENSG00000263050, HIC1, ENSG00000279340, AC006435.3, METTL16, ENSG00000272911, RAP1GAP2, TRPV3, AC027796.5, TRPV1, AC027796.1,
CTNS, SHPK, ENSG00000262304, ENSG00000262903, P2RX5, AC116914.1, ZZEF1, UBE2G1, GGT6, PELP1, PELP1-DT, ZMYND15, CXCL16, CHRNE, ZFP3, ZFP3-DT, AC087500.2, AC004148.1, DHX33, ENSG00000262099, NLRP1, LOC105371509, KIAA0753, LOC122526780, AC004706.1,
MIR4520-1, MIR4520-2, SLC13A5, RNASEK-C17orf49, BACC1, SLC16A13, ENSG00000289977, ASGR1, DLG4, ACADVL, PHF23, ELP5, CTDNEP1, AC003688.2, YBX2, EIF5A, ENSG00000224647, KCTD11, FGF11, ZBTB4, ENSG00000181222, TNFSF13, AC016876.3, CD68, SOX15,
SHBG, FXR2, ATP1B2, TP53, DNAH2, KDM6B, ENSG00000288748, ENSG00000288929, TMEM88, NAA38, CNTROB, TRAPPC1, GUCY2D, ALOX12B, MIR4314, ALOXE3, ENSG00000288993, PER1, SNORD118, MIR4521, ENSG00000279152, BORCS6, RANGRF, RNF222, USP43,
AC118755.2, GAS7, TMEM238L, PIRT, ENSG00000284876, MAP2K4, RPL21P122, MGC12916, AC005863.1, PMP22, TVP23C, TVP23C-CDRT4, ENSG00000251537, AC005324.5, ENSG00000227018, RNA5SP436, PIGL, AC127540.1, ZNF287, AC104024.3, MPRIP, AC104024.4, ENSG00000225442, RN7SL775P, PLD6,
COPS3, PEMT, ENSG00000273948, RAI1, MIR33B, SREBF1, ENSG00000280198, GID4, ATPAF2, MYO15A, SMCR8, TOP3A, B9D1, AC124066.1, RNF112, ENSG00000262681, AC005722.4, AC015726.1, AKAP10, ENSG00000233098, MAP2K3, KCNJ12, AC068418.1, WSB1, MIR4522,
PYY2, TNFAIP1, IFT20, VTN, FOXN1, UNC119, AC005726.2, BLTP2, RPS12P28, RAB34, RPL23A, SNORD42B, TLCD1, TRAF4, AC010761.4, ERAL1, FAM222B, DHRS13, LOC101927018, NUFIP2, TAOK1, AC068025.1, MIR4523, GIT1, ANKRD13B,
ENSG00000263370, RPL9P30, TMIGD1, TBC1D29P, CRLF3, AC138207.9, ENSG00000264148, ENSG00000266865, LOC107984974, NF1, MIR4733, EVI2A, SUZ12, RHBDL3, AC005899.5, AC005899.7, AC005899.8, CDK5R1, MYO1D, MYO1D-DT, ENSG00000266535, AC024610.2, RAD51D, NLE1, ENSG00000267744,
SLFN11, ENSG00000267648, SLFN12, SLFN13, SLFN12L, ENSG00000267321, GAS2L2, PGBDF, RDM1, DHRS11, DUSP14, ENSG00000289110, NPEPPSP1, SRCIN1, LOC100287808, PCGF2, SPMAP1, LRRC37A11P, ENSG00000266013, AC091178.2, PLXDC1, ARL5C, ENSG00000280177, PPP1R1B, STARD3,
ERBB2, PGAP3, ORMDL3, LRRC3C, AC090844.2, GSDMA, MIR6884, MED24, THRA, MIR6867, WIPF2, ENSG00000279806, LOC105371773, CCR7, SMARCE1, AC073508.3, KRTAP4-6, KRTAP4-4, KRTAP4-2, KRTAP9-1, AC019349.1, KRT15, MIR6510, LINC00974, KRT16

Transcription factor: SNAI2 (snail family transcriptional repressor 2)
